Cricetulus griseus: curated Gene Ontology annotations (part 3 of 5)
Source: UniProt-GOA
Evidence codes: EXP inferred from experiment; IDA direct assay; IGI genetic interaction; IMP mutant phenotype; IPI physical interaction; ISS sequence or structural similarity; NAS non-traceable author statement; TAS traceable author statement

dopamine biosynthetic process (biological process, GO:0042416)
- DAO: involved in, ISS

double-strand break repair (biological process, GO:0006302)
- PARP1: involved in, ISS
- HMGB1: involved in, ISS

double-strand break repair involved in meiotic recombination (biological process, GO:1990918)
- RAD51: involved in, ISS

double-strand break repair via homologous recombination (biological process, GO:0000724)
- RAD51: involved in, IDA PMID:9611228; involved in, ISS
- RAD51C: involved in, ISS
- ERCC4: involved in, ISS

double-strand break repair via nonhomologous end joining (biological process, GO:0006303)
- XRCC4: involved in, ISS
- CYREN: involved in, ISS

elastic fiber assembly (biological process, GO:0048251)
- EFEMP2: involved in, ISS

endochondral bone morphogenesis (biological process, GO:0060350)
- Bmpr2 (Bone morphogenetic protein receptor type-2): involved in, ISS

endoplasmic reticulum to Golgi vesicle-mediated transport (biological process, GO:0006888)
- MPPE1: involved in, IMP PMID:19837036
- SAR1B: involved in, ISS
- GOSR1: involved in, IDA PMID:8636227

endoplasmic reticulum unfolded protein response (biological process, GO:0030968)
- DDIT3: involved in, ISS

endothelial cell activation (biological process, GO:0042118)
- PPIA: involved in, ISS

endothelial tube morphogenesis (biological process, GO:0061154)
- BSG: involved in, ISS

entrainment of circadian clock (biological process, GO:0009649)
- Chrm1: involved in, ISS (occurs in pinealocyte)
- GNA11: involved in, ISS (occurs in pinealocyte)
- GNAQ: involved in, ISS (occurs in pinealocyte)

entrainment of circadian clock by photoperiod (biological process, GO:0043153)
- TP53: involved in, ISS

erythrocyte differentiation (biological process, GO:0030218)
- HSPA9: involved in, ISS

establishment of protein localization to chromatin (biological process, GO:0071169)
- PARP1: involved in, ISS

ether lipid biosynthetic process (biological process, GO:0008611)
- PEX7: involved in, ISS

execution phase of apoptosis (biological process, GO:0097194)
- B2CMK5: involved in, ISS

face morphogenesis (biological process, GO:0060325)
- Tgfb3: involved in, ISS

facial nerve structural organization (biological process, GO:0021612)
- EGR2: involved in, ISS

fertilization (biological process, GO:0009566)
- TEX101: involved in, ISS

flagellated sperm motility (biological process, GO:0030317)
- TEX101: involved in, ISS

folate import into mitochondrion (biological process, GO:1904947)
- SLC25A32: involved in, IMP PMID:17279620; involved in, IMP PMID:21768094

ganglioside catabolic process (biological process, GO:0006689)
- NEU2 (Sialidase-2): involved in, ISS

glial cell differentiation (biological process, GO:0010001)
- CDH2: involved in, ISS

glucose 6-phosphate metabolic process (biological process, GO:0051156)
- G6PD: involved in, ISS
- GPI: involved in, ISS

glutamyl-tRNA aminoacylation (biological process, GO:0006424)
- EPRS1: involved in, ISS

glycine biosynthetic process (biological process, GO:0006545)
- Shmt2: involved in, IGI with UniProtKB:P34897-1 PMID:19513116; involved in, IGI with UniProtKB:P34897-3 PMID:19513116

glycoprotein biosynthetic process (biological process, GO:0009101)
- P70680 (Alpha-1,3-mannosyl-glycoprotein 2-beta-N-acetylglucosaminyltransferase): involved in, IMP PMID:14525949
- POFUT1: involved in, IDA PMID:9525914

glycosaminoglycan biosynthetic process (biological process, GO:0006024)
- B3GAT3: involved in, ISS

glycosphingolipid biosynthetic process (biological process, GO:0006688)
- FUT9: involved in, ISS

guanine salvage (biological process, GO:0006178)
- HPRT1: involved in, ISS

hair cell differentiation (biological process, GO:0035315)
- ERCC2: involved in, ISS

heparan sulfate proteoglycan biosynthetic process (biological process, GO:0015012)
- EXT1: involved in, ISS
- B3GAT3: involved in, ISS

high-density lipoprotein particle remodeling (biological process, GO:0034375)
- CETP: involved in, IDA PMID:24293641

homocysteine metabolic process (biological process, GO:0050667)
- Dpep1: involved in, ISS

hypoxanthine metabolic process (biological process, GO:0046100)
- HPRT1: involved in, ISS

hypoxanthine salvage (biological process, GO:0043103)
- HPRT1: involved in, ISS

immune response (biological process, GO:0006955)
- FTH1: involved in, ISS

immunoglobulin V(D)J recombination (biological process, GO:0033152)
- CYREN: involved in, ISS

innate immune response (biological process, GO:0045087)
- Bst2: involved in, ISS

intermediate filament organization (biological process, GO:0045109)
- VIM: involved in, ISS

interstrand cross-link repair (biological process, GO:0036297)
- RAD51: involved in, ISS

intra-Golgi vesicle-mediated transport (biological process, GO:0006891)
- GOSR1: involved in, IDA PMID:8636227

intracellular ammonium homeostasis (biological process, GO:0097275)
- GLUL: involved in, ISS

intracellular pH reduction (biological process, GO:0051452)
- GPHR: involved in, IDA PMID:18794847

intracellular phosphate ion homeostasis (biological process, GO:0030643)
- XPR1: involved in, ISS

intrinsic apoptotic signaling pathway in response to DNA damage (biological process, GO:0008630)
- LOC100774651: involved in, ISS

intrinsic apoptotic signaling pathway in response to endoplasmic reticulum stress (biological process, GO:0070059)
- DDIT3: involved in, ISS

iron-sulfur cluster assembly (biological process, GO:0016226)
- HSPA9: involved in, ISS

isotype switching (biological process, GO:0045190)
- PCYT1A: involved in, ISS

keratan sulfate proteoglycan biosynthetic process (biological process, GO:0018146)
- B4GALT4: involved in, ISS

learning or memory (biological process, GO:0007611)
- Q925T3: involved in, ISS

leukocyte chemotaxis (biological process, GO:0030595)
- PPIA: involved in, ISS

lipid biosynthetic process (biological process, GO:0008610)
- SREBF1: involved in, ISS

lipid droplet formation (biological process, GO:0140042)
- Pisd: involved in, ISS

lipid homeostasis (biological process, GO:0055088)
- ABCB4: involved in, ISS
- SAR1B: involved in, ISS

lipopolysaccharide-mediated signaling pathway (biological process, GO:0031663)
- LY96: involved in, ISS

lipoprotein transport (biological process, GO:0042953)
- SAR1B: involved in, ISS

lymph node development (biological process, GO:0048535)
- Fadd: involved in, ISS

lysosomal lumen acidification (biological process, GO:0007042)
- LAMP2: involved in, ISS
- LAMP1: involved in, ISS

lysosomal protein catabolic process (biological process, GO:1905146)
- LAMP2: involved in, ISS

lysosomal transport (biological process, GO:0007041)
- NPC1: involved in, ISS

lysosome organization (biological process, GO:0007040)
- MBTPS1: involved in, ISS

lysyl-tRNA aminoacylation (biological process, GO:0006430)
- KARS1: involved in, IDA PMID:11706011; involved in, ISS

mRNA destabilization (biological process, GO:0061157)
- FXR1: involved in, ISS

mRNA splicing, via spliceosome (biological process, GO:0000398)
- SMU1: involved in, ISS

mRNA stabilization (biological process, GO:0048255)
- CIRBP: involved in, ISS
- Vip (Glucagon / GIP / secretin / VIP family domain-containing protein): involved in, ISS

meiotic cell cycle (biological process, GO:0051321)
- RAD51: involved in, ISS

melatonin biosynthetic process (biological process, GO:0030187)
- Aanat: involved in, ISS

membrane protein intracellular domain proteolysis (biological process, GO:0031293)
- MBTPS1: involved in, IMP (has input UniProtKB:G3HTZ9; part of response to endoplasmic reticulum stress) PMID:11163209; involved in, IMP (has input PR:000005858; part of response to endoplasmic reticulum stress) PMID:16469704
- MBTPS2: involved in, IMP (has input UniProtKB:G3HTZ9; part of response to endoplasmic reticulum stress; causally upstream of positive regulation of transcription by RNA polymerase II) PMID:11163209; involved in, IMP (has input PR:000005858; part of response to endoplasmic reticulum stress) PMID:16469704

membraneless organelle assembly (biological process, GO:0140694)
- FXR1: involved in, ISS

mesenchyme migration (biological process, GO:0090131)
- Actc1: involved in, ISS

metaphase chromosome alignment (biological process, GO:0051310)
- KIF2C: involved in, ISS

microtubule cytoskeleton organization (biological process, GO:0000226)
- GAPDH: involved in, ISS
- TUBA1B: involved in, ISS

microtubule depolymerization (biological process, GO:0007019)
- KIF2C: involved in, IDA PMID:19001124

mitochondrial FAD transmembrane transport (biological process, GO:1990548)
- SLC25A32: involved in, ISS

mitochondrial protein catabolic process (biological process, GO:0035694)
- Pisd: involved in, ISS

mitotic G1 DNA damage checkpoint signaling (biological process, GO:0031571)
- A5A422: involved in, ISS

mitotic metaphase chromosome alignment (biological process, GO:0007080)
- KIF2C: involved in, ISS

mitotic recombination (biological process, GO:0006312)
- ERCC1: involved in, ISS

necroptotic signaling pathway (biological process, GO:0097527)
- Tnf (Tumor necrosis factor): involved in, ISS

negative regulation of DNA-templated transcription (biological process, GO:0045892)
- HSPA8: involved in, ISS
- HMGA1: involved in, ISS
- KDM5C (Lysine-specific demethylase 5C): involved in, ISS
- TP53: involved in, ISS
- DDIT3: involved in, ISS
- Q6E6J8: involved in, ISS

negative regulation of GTPase activity (biological process, GO:0034260)
- TMED2: involved in, ISS

negative regulation of IRE1-mediated unfolded protein response (biological process, GO:1903895)
- DNAJB9: involved in, IDA PMID:29198525
- HSPA5: involved in, IDA PMID:29198525

negative regulation of RNA polymerase II transcription preinitiation complex assembly (biological process, GO:0017055)
- HMGB1: involved in, ISS

negative regulation of TORC1 signaling (biological process, GO:1904262)
- PRKACA: involved in, ISS
- PRKACB: involved in, ISS

negative regulation of activation-induced cell death of T cells (biological process, GO:0070236)
- Fadd: involved in, ISS

negative regulation of angiogenesis (biological process, GO:0016525)
- SARS1: involved in, ISS

negative regulation of apoptotic process (biological process, GO:0043066)
- HSPA5: involved in, IMP (has input UniProtKB:G3IL63) PMID:12665508; involved in, IMP (has input UniProtKB:P55210; has input UniProtKB:Q6UXS9) PMID:11943137

negative regulation of autophagy (biological process, GO:0010507)
- BCL2: involved in, ISS

negative regulation of branching involved in ureteric bud morphogenesis (biological process, GO:0090191)
- Tacstd2: involved in, ISS

negative regulation of calcineurin-NFAT signaling cascade (biological process, GO:0070885)
- RCAN1 (Calcipressin-1): involved in, ISS

negative regulation of cell growth (biological process, GO:0030308)
- Bst2: involved in, ISS
- TP53: involved in, ISS

negative regulation of cell migration (biological process, GO:0030336)
- Bst2: involved in, ISS
- Dpep1: involved in, ISS

negative regulation of cell motility (biological process, GO:2000146)
- Tacstd2: involved in, ISS

negative regulation of cell population proliferation (biological process, GO:0008285)
- HMGA1: involved in, ISS
- FTH1: involved in, ISS
- EEF1E1: involved in, ISS
- Tgfb3: involved in, ISS

negative regulation of chromosome condensation (biological process, GO:1902340)
- CTPS1: involved in, ISS

negative regulation of double-strand break repair via nonhomologous end joining (biological process, GO:2001033)
- CYREN: involved in, ISS

negative regulation of epithelial cell migration (biological process, GO:0010633)
- Tacstd2: involved in, ISS

negative regulation of erythrocyte differentiation (biological process, GO:0045647)
- HSPA9: involved in, ISS

negative regulation of ferroptosis (biological process, GO:0110076)
- FTH1: involved in, ISS

negative regulation of gene expression (biological process, GO:0010629)
- Pou5f1: involved in, ISS

negative regulation of growth (biological process, GO:0045926)
- MT2: involved in, ISS
- MT1: involved in, ISS

negative regulation of hematopoietic stem cell differentiation (biological process, GO:1902037)
- HSPA9: involved in, ISS

negative regulation of hemopoiesis (biological process, GO:1903707)
- HSPA9: involved in, ISS

negative regulation of inflammatory response (biological process, GO:0050728)
- FXR1: involved in, ISS

negative regulation of innate immune response (biological process, GO:0045824)
- PARP1: involved in, ISS

negative regulation of intracellular transport of viral material (biological process, GO:1901253)
- Bst2: involved in, ISS

negative regulation of long-term synaptic potentiation (biological process, GO:1900272)
- FXR1: involved in, ISS

negative regulation of macrophage cytokine production (biological process, GO:0010936)
- Tgfb3: involved in, ISS

negative regulation of myoblast differentiation (biological process, GO:0045662)
- DDIT3: involved in, ISS

negative regulation of oxidative stress-induced intrinsic apoptotic signaling pathway (biological process, GO:1902176)
- PPIA: involved in, ISS

negative regulation of plasmacytoid dendritic cell cytokine production (biological process, GO:0002737)
- Bst2: involved in, ISS

negative regulation of protein K48-linked ubiquitination (biological process, GO:0061944)
- PPIA: involved in, ISS

negative regulation of protein kinase activity (biological process, GO:0006469)
- PPIA: involved in, ISS

negative regulation of protein phosphorylation (biological process, GO:0001933)
- PPIA: involved in, ISS

negative regulation of protein secretion (biological process, GO:0050709)
- DPH3: involved in, ISS

negative regulation of protein-containing complex assembly (biological process, GO:0031333)
- HSPA5: involved in, IDA PMID:29198525

negative regulation of ruffle assembly (biological process, GO:1900028)
- Tacstd2: involved in, ISS

negative regulation of serotonin secretion (biological process, GO:0014063)
- HTR1B: involved in, ISS

negative regulation of stress fiber assembly (biological process, GO:0051497)
- Tacstd2: involved in, ISS

negative regulation of stress-activated MAPK cascade (biological process, GO:0032873)
- PPIA: involved in, ISS

negative regulation of substrate adhesion-dependent cell spreading (biological process, GO:1900025)
- Tacstd2: involved in, ISS

negative regulation of telomere maintenance (biological process, GO:0032205)
- ERCC1: involved in, ISS
- ERCC4: involved in, ISS

negative regulation of transcription by RNA polymerase II (biological process, GO:0000122)
- PARP1: involved in, ISS
- SARS1: involved in, ISS

negative regulation of translation (biological process, GO:0017148)
- FXR1: involved in, ISS

negative regulation of tumor necrosis factor production (biological process, GO:0032720)
- FXR1: involved in, ISS

negative regulation of type I interferon production (biological process, GO:0032480)
- CTPS1: involved in, ISS

negative regulation of vascular associated smooth muscle cell proliferation (biological process, GO:1904706)
- EFEMP2: involved in, ISS

negative regulation of vascular endothelial growth factor production (biological process, GO:1904046)
- SARS1: involved in, ISS

negative regulation of viral genome replication (biological process, GO:0045071)
- Bst2: involved in, ISS

neuron apoptotic process (biological process, GO:0051402)
- GAPDH: involved in, ISS

neuron development (biological process, GO:0048666)
- HS6ST1 (Heparan-sulfate 6-O-sulfotransferase 1): involved in, ISS

neuron differentiation (biological process, GO:0030182)
- FUT9: involved in, ISS

neuron projection extension (biological process, GO:1990138)
- BSG: involved in, ISS

neuronal stem cell division (biological process, GO:0036445)
- FUT9: involved in, ISS

neuronal stem cell population maintenance (biological process, GO:0097150)
- SRRT: involved in, ISS
- CDH2: involved in, ISS

neutrophil chemotaxis (biological process, GO:0030593)
- PPIA: involved in, ISS

neutrophil clearance (biological process, GO:0097350)
- HMGB1: involved in, ISS

neutrophil-mediated killing of gram-negative bacterium (biological process, GO:0070945)
- DAO: involved in, ISS

nuclear pore complex assembly (biological process, GO:0051292)
- FXR1: involved in, ISS

nuclear pore localization (biological process, GO:0051664)
- FXR1: involved in, ISS

nucleotide-excision repair (biological process, GO:0006289)
- ERCC2: involved in, ISS
- ERCC1: involved in, ISS
- ERCC4: involved in, ISS
- TP53: involved in, ISS

nucleotide-excision repair involved in interstrand cross-link repair (biological process, GO:1901255)
- ERCC4: involved in, ISS

oligodendrocyte apoptotic process (biological process, GO:0097252)
- TP53: involved in, ISS

oligosaccharide catabolic process (biological process, GO:0009313)
- NEU2: involved in, ISS

oncogene-induced cell senescence (biological process, GO:0090402)
- HMGA1: involved in, ISS

pentose-phosphate shunt (biological process, GO:0006098)
- TALDO1: involved in, ISS

peptidyl-cysteine S-trans-nitrosylation (biological process, GO:0035606)
- GAPDH: involved in, ISS

peroxisome fission (biological process, GO:0016559)
- FIS1 (Mitochondrial fission 1 protein): involved in, IMP PMID:17408615

peroxisome membrane biogenesis (biological process, GO:0016557)
- PEX19: involved in, ISS

peroxisome organization (biological process, GO:0007031)
- PEX2: involved in, IMP PMID:7685346; involved in, IMP PMID:8035823
- PEX19: involved in, ISS

peroxisome proliferator activated receptor signaling pathway (biological process, GO:0035357)
- PPARG: involved in, ISS

pexophagy (biological process, GO:0000425)
- PEX5: involved in, ISS
- PEX2: involved in, ISS

phosphate ion transmembrane transport (biological process, GO:0035435)
- XPR1: involved in, ISS

phosphatidic acid metabolic process (biological process, GO:0046473)
- PLA2G6: involved in, IDA PMID:9079687

phosphatidylcholine biosynthetic process (biological process, GO:0006656)
- PCYT1A: involved in, IDA PMID:8185307

phosphatidylcholine catabolic process (biological process, GO:0034638)
- PLA2G6: involved in, IDA PMID:9079687

phosphatidylethanolamine biosynthetic process (biological process, GO:0006646)
- Pisd: involved in, ISS

phosphatidylethanolamine catabolic process (biological process, GO:0046338)
- PLA2G6: involved in, IDA PMID:9079687

phosphatidylglycerol biosynthetic process (biological process, GO:0006655)
- PGS1: involved in, IDA PMID:11171073; involved in, IDA PMID:9880566

phosphatidylserine biosynthetic process (biological process, GO:0006659)
- PTDSS1: involved in, IMP PMID:9539713

phospholipid biosynthetic process (biological process, GO:0008654)
- PGS1: involved in, IDA PMID:9880566

phototransduction, visible light (biological process, GO:0007603)
- Chrm1: involved in, ISS (occurs in pinealocyte)
- RHO: involved in, ISS
- GNA11: involved in, ISS (occurs in pinealocyte)
- GNAQ: involved in, ISS (occurs in pinealocyte)

platelet activating factor metabolic process (biological process, GO:0046469)
- PLA2G6: involved in, IDA PMID:9079687

platelet activation (biological process, GO:0030168)
- PPIA: involved in, ISS

platelet aggregation (biological process, GO:0070527)
- PPIA: involved in, ISS

polyamine biosynthetic process (biological process, GO:0006596)
- SAT1 (Diamine acetyltransferase 1): involved in, ISS

polysaccharide biosynthetic process (biological process, GO:0000271)
- FUT9: involved in, ISS

positive regulation of B cell proliferation (biological process, GO:0030890)
- TFRC: involved in, ISS

positive regulation of CD8-positive, alpha-beta cytotoxic T cell extravasation (biological process, GO:2000454)
- Fadd: involved in, ISS

positive regulation of DNA damage response, signal transduction by p53 class mediator (biological process, GO:0043517)
- EEF1E1: involved in, ISS

positive regulation of DNA-templated transcription (biological process, GO:0045893)
- EGR2: involved in, ISS
- HMGA1: involved in, ISS
- DDIT3: involved in, ISS
- PPARG: involved in, ISS
- Tgfb3: involved in, ISS

positive regulation of G2/M transition of mitotic cell cycle (biological process, GO:0010971)
- RAD51C: involved in, ISS

positive regulation of MAPK cascade (biological process, GO:0043410)
- PPIA: involved in, ISS

positive regulation of NLRP3 inflammasome complex assembly (biological process, GO:1900227)
- TLR4: involved in, ISS

positive regulation of RNA splicing (biological process, GO:0033120)
- POLR2A: involved in, ISS

positive regulation of Schwann cell differentiation (biological process, GO:0014040)
- EGR2: involved in, ISS

positive regulation of T cell mediated cytotoxicity (biological process, GO:0001916)
- Fadd: involved in, ISS

positive regulation of T cell proliferation (biological process, GO:0042102)
- TFRC: involved in, ISS

positive regulation of activated T cell proliferation (biological process, GO:0042104)
- Fadd: involved in, ISS

positive regulation of adaptive immune response (biological process, GO:0002821)
- Fadd: involved in, ISS

positive regulation of aortic smooth muscle cell differentiation (biological process, GO:1904831)
- EFEMP2: involved in, ISS

positive regulation of apoptotic process (biological process, GO:0043065)
- IFIT2: involved in, ISS
- EEF1E1: involved in, ISS
- TP53: involved in, ISS

positive regulation of axon extension (biological process, GO:0045773)
- CDH2: involved in, ISS
- VIM: involved in, ISS

positive regulation of binding (biological process, GO:0051099)
- DPH3: involved in, ISS

positive regulation of bone mineralization (biological process, GO:0030501)
- SLC20A2: involved in, ISS

positive regulation of canonical NF-kappaB signal transduction (biological process, GO:0043123)
- GAPDH: involved in, ISS

positive regulation of cardiac muscle hypertrophy (biological process, GO:0010613)
- PARP1: involved in, ISS

positive regulation of cartilage development (biological process, GO:0061036)
- Bmpr2: involved in, ISS

positive regulation of catalytic activity (biological process, GO:0043085)
- B3GAT3: involved in, ISS

positive regulation of cell adhesion (biological process, GO:0045785)
- Tfe3: involved in, ISS

positive regulation of cell population proliferation (biological process, GO:0008284)
- Tgfb3: involved in, ISS

positive regulation of chemotaxis (biological process, GO:0050921)
- RARRES2: involved in, ISS

positive regulation of cholesterol biosynthetic process (biological process, GO:0045542)
- SREBF2: involved in, ISS
- SREBF1: involved in, ISS

positive regulation of cholesterol transport (biological process, GO:0032376)
- ABCB4: involved in, ISS

positive regulation of collagen biosynthetic process (biological process, GO:0032967)
- Tgfb3: involved in, ISS

positive regulation of collagen fibril organization (biological process, GO:1904028)
- EFEMP2: involved in, ISS

positive regulation of defense response to virus by host (biological process, GO:0002230)
- HSP90AA1: involved in, ISS

positive regulation of dopamine metabolic process (biological process, GO:0045964)
- HPRT1: involved in, ISS

positive regulation of double-strand break repair via homologous recombination (biological process, GO:1905168)
- PARP1: involved in, ISS

positive regulation of endothelial cell migration (biological process, GO:0010595)
- GFUS (GDP-L-fucose synthase): involved in, ISS
- BSG: involved in, ISS

positive regulation of endothelial cell-matrix adhesion (biological process, GO:1904906)
- GFUS: involved in, ISS

positive regulation of epithelial cell migration (biological process, GO:0010634)
- VIM: involved in, ISS

positive regulation of epithelial to mesenchymal transition (biological process, GO:0010718)
- Tgfb3: involved in, ISS

positive regulation of erythrocyte differentiation (biological process, GO:0045648)
- GLUL: involved in, ISS

positive regulation of fat cell differentiation (biological process, GO:0045600)
- PPARG: involved in, ISS
- RARRES2: involved in, ISS

positive regulation of gene expression (biological process, GO:0010628)
- Actc1: involved in, ISS (has input UniProtKB:E1C3A6)
- Pou5f1: involved in, ISS

positive regulation of glucagon secretion (biological process, GO:0070094)
- AIMP1: involved in, ISS

positive regulation of immunoglobulin production (biological process, GO:0002639)
- DNAJB9: involved in, ISS

positive regulation of insulin secretion involved in cellular response to glucose stimulus (biological process, GO:0035774)
- PLA2G6: involved in, ISS

positive regulation of interferon-beta production (biological process, GO:0032728)
- HSP90AA1: involved in, ISS

positive regulation of interleukin-1 beta production (biological process, GO:0032731)
- TLR4: involved in, ISS

positive regulation of interleukin-8 production (biological process, GO:0032757)
- DDIT3: involved in, ISS

positive regulation of intracellular protein transport (biological process, GO:0090316)
- B3GAT3: involved in, ISS

positive regulation of intrinsic apoptotic signaling pathway (biological process, GO:2001244)
- TP53: involved in, ISS
- DDIT3: involved in, ISS

positive regulation of isotype switching (biological process, GO:0045830)
- TFRC: involved in, ISS

positive regulation of miRNA-mediated gene silencing (biological process, GO:2000637)
- FXR1: involved in, ISS

positive regulation of myelination (biological process, GO:0031643)
- EGR2: involved in, ISS

positive regulation of necroptotic process (biological process, GO:0060545)
- PARP1: involved in, ISS
